microRNA set: SHISA7
Species: Homo sapiens
Database: miEAA, NPInter mature

microRNAs (3):
hsa-miR-124-3p, hsa-miR-4270, hsa-miR-489-3p
